Cell type: B cell, Lung, Non-small Cell Lung Cancer
Species: Homo sapiens
Database: CellMarker 2.0
Cell Ontology: CL:0000236
Papers: A clonal expression biomarker associates with lung cancer mortality. Nature medicine 2019 (PMID 31591602) | Single-cell transcriptome and antigen-immunoglobin analysis reveals the diversity of B cell in non-small cell lung cancer. Genome biology 2020 (PMID 32580738) | Systems biology analysis identifies TNFRSF9 as a functional marker of tumor-infiltrating regulatory T-cell enabling clinical outcome prediction in lung cancer. Computational and structural biotechnology journal 2021 (PMID 33598101) | Distinct tumor-infiltrating lymphocyte landscapes are associated with clinical outcomes in localized non-small-cell lung cancer. Annals of oncology : official journal of the European Society for Medical 2021 (PMID 34653632) | Single-Cell RNA Sequencing Reveals the Heterogeneity of Tumor-Associated Macrophage in Non-Small Cell Lung Cancer and Differences Between Sexes. Frontiers in immunology 2021 (PMID 34804043) | Intratumoral plasma cells predict outcomes to PD-L1 blockade in non-small cell lung cancer. Cancer cell 2022 (PMID 35216676)
Tissue: Lung
Condition: Non-small Cell Lung Cancer

Marker genes (4):
- CD19 (CD19 molecule): experiment (PMID 32580738, 33598101, 34804043, 35216676)
- CD79A (CD79a molecule): experiment (PMID 33598101, 34804043, 35216676)
- CD79B (CD79b molecule): experiment (PMID 33598101)
- MS4A1 (membrane spanning 4-domains A1): reported as CD20; experiment (PMID 31591602, 32580738, 34653632)
